Organism: Rattus norvegicus
Source: Gene Ontology annotations
Aspect: biological process
Evidence codes: IDA direct assay; IEA electronic annotation; IEP expression pattern; ISO sequence orthology; ISS sequence or structural similarity

Genes annotated directly (5):
- Ca2 (carbonic anhydrase 2): involved in, IDA PMID:9665810
- Foxp1 (forkhead box P1): involved in, IEA; ISO
- Anxa2 (annexin A2): involved in, ISO
- Ptprv (protein tyrosine phosphatase, receptor type, V): involved in, IEP PMID:7527035
- Atp6ap1 (ATPase H+ transporting accessory protein 1): involved in, ISS; ISO

Genes annotated directly: acts upstream of or within, ISO (4):
Src, Pafah1b1, Lrrk1, Tnfsf11

Further genes annotated to more specific terms (2):
- Fam20c (FAM20C, golgi associated secretory pathway kinase)
- P2rx5 (purinergic receptor P2X 5)

GO term: osteoclast development
The process whose specific outcome is the progression of a osteoclast from its formation to the mature structure. Cell development does not include the steps involved in committing a cell to a specific fate. An osteoclast is a specialized phagocytic cell associated with the absorption and removal of the mineralized matrix of bone tissue.
Identifier: GO:0036035
Synonyms: osteoclast cell development
Parent terms: is a myeloid cell development; is a bone cell development; part of osteoclast differentiation
Child terms with annotated genes: osteoclast maturation (2)
